Organism: Homo sapiens
Source: miEAA, NPInter mature

microRNAs (10):
hsa-miR-1229-3p, hsa-miR-134-5p, hsa-miR-182-3p, hsa-miR-3118, hsa-miR-3131, hsa-miR-324-3p, hsa-miR-372-3p, hsa-miR-4263, hsa-miR-548s, hsa-miR-625-3p

microRNA set: ACOT7
